Gene list: H3K9ac_Brain Hippocampus Middle
Species: Homo sapiens
Database: Harmonizome dataset Roadmap Epigenomics Histone Modification Site Profiles
Set type: histone modification site profile
Association: gene-histone modification site profile associations by modification of histone near gene in cell or tissue
Measurement: histone DNA-binding by ChIP-seq

Genes (2547):
AADAT, AAGAB, AAR2, AASDHPPT, AASS, ABCB7, ABCC1, ABHD10, ABHD12B, ABHD5, ABRACL, ABRAXAS1, ABT1, ACAD10, ACBD5, ACOT4, ACOT9, ACP5, ACP6, ACSL4, ACTL6B, ACTR10, ACVR1, ACVR1B, ACVR2A,
ADAM33, ADAMTS15, ADAMTS19, ADAMTS3, ADCK1, ADCY2, ADGB, ADGRG6, ADH5, ADNP2, ADPRM, AFG1L, AGBL4, AGL, AGO4, AGPAT3, AGPAT5, AHI1, AHI1-DT, AHSA2P, AIFM3, AIRIM, AK4, AK7, AK9,
AKIRIN1, AKR1B1, AKR1E2, ALDH1A2, ALDH3A1, ALDH3A2, ALG10B, ALG8, ALK, ALKBH3, ALKBH6, ALKBH8, ALMS1, ALPL, AMOT, ANAPC7, ANKDD1A, ANKEF1, ANKH, ANKMY2, ANKRA2, ANKRD13C, ANKRD17, ANKRD27, ANKRD29,
ANKRD31, ANKRD36, ANKRD36B, ANKRD45, ANKRD6, ANXA2P2, ANXA7, AP1S3, AP3B2, AP3S1, AP3S2, AP4E1, AP5M1, APBA1, APEX2, APH1B, APMAP, APOA1, APOBEC3F, APOO, APP, APTX, AQP3, AQP4, ARB2A,
ARHGAP11A, ARHGAP12, ARHGAP18, ARHGAP19, ARHGAP19-SLIT1, ARHGAP42, ARHGAP44, ARHGEF19, ARHGEF28, ARID3B, ARL3, ARMC3, ARMCX1, ARSD, AS3MT, ASAH2B, ASB1, ASB8, ASMTL, ASPHD2, ASPM, ASXL1, ASXL2, ATAD1, ATAD2,
ATF1, ATF2, ATG12, ATG14, ATG4D, ATG5, ATIC, ATOH7, ATP1A3, ATP23, ATP5IF1, ATP5MG, ATP5MJ, ATP7B, ATP8B1, ATP8B2, ATP9B, ATRNL1, AURKA, AXDND1, AZGP1, B3GALT5-AS1, B3GALT6, B4GALT6, BABAM2,
BAHD1, BARX2, BATF2, BATF3, BBIP1, BBS1, BCAS3, BCAT1, BCCIP, BCKDHA, BCL2L12, BCL2L13, BCLAF1, BCO1, BCRP2, BDKRB2, BEAN1, BEX2, BEX4, BFAR, BGN, BHLHA9, BICC1, BICDL1, BICRAL,
BLM, BLTP3B, BLVRA, BMI1, BMP2, BMS1, BOC, BOD1L1, BPGM, BPIFB2, BPNT1, BRAP, BRCA1, BRD1, BRIP1, BST2, BTBD9, BTN2A1, BTN2A2, BTN3A2, BUB1B, BZW2, C10orf88, C11orf71, C12orf60,
C12orf75, C15orf40, C16orf46, C17orf58, C18orf54, C1GALT1C1, C1orf53, C1orf74, C1QL1, C1QTNF3, C2CD3, C2CD5, C2orf42, C3orf36, C3orf38, C3orf52, C3orf80, C4orf36, C4orf46, C5orf22, C5orf63, C6orf52, C7orf25, C7orf57, C8G,
C8orf34, CA13, CA3, CA5B, CA5BP1, CA6, CAB39L, CABYR, CACNA1A, CACNA1F, CACTIN-AS1, CALCOCO2, CAMK4, CAMSAP3, CAMTA1, CAP2, CAPN2, CAPN7, CAPZA2, CASC15, CASK, CASP10, CAST, CATIP, CATSPERG,
CBLL1, CBLN1, CBY1, CCDC102B, CCDC106, CCDC124, CCDC134, CCDC144BP, CCDC15, CCDC150, CCDC152, CCDC167, CCDC169, CCDC169-SOHLH2, CCDC175, CCDC18, CCDC180, CCDC24, CCDC25, CCDC34, CCDC39, CCDC43, CCDC59, CCDC85B, CCDC87,
CCDC93, CCN1, CCNG2, CCS, CCSER1, CCT2, CCT6A2P, CCT6A3P, CD274, CD99P1, CDADC1, CDC14B, CDC20B, CDC23, CDC42SE1, CDC42SE2, CDC7, CDCP1, CDH10, CDH18, CDIN1, CDIPT, CDK11A, CDK11B, CDK14,
CDKL4, CDKN2B, CDKN2B-AS1, CDS1, CECR7, CELF4, CELF6, CENATAC, CENPA, CENPC, CENPE, CENPF, CENPH, CENPO, CENPP, CEP104, CEP112, CEP120, CEP126, CEP135, CEP152, CEP19, CEP192, CEP20, CEP41,
CEP44, CEP55, CEP76, CEP89, CETN2, CFAP161, CFAP206, CFAP210, CFAP221, CFAP263, CFAP276, CFAP299, CFAP418, CFAP43, CFAP46, CFAP52, CFAP53, CFAP61, CFAP77, CFDP1, CFL1P1, CHAC2, CHCHD7, CHCT1, CHD6,
CHFR, CHIC1, CHM, CHMP1A, CHMP1B, CHMP2B, CHORDC1, CHRNA5, CHRNE, CHST15, CIART, CIB2, CIBAR1, CIBAR1-DT, CIP2A, CISD2, CIT, CITED1, CKMT2, CLASP2, CLCF1, CLCN3, CLDN12, CLDN15, CLDN23,
CLDN3, CLGN, CLIC3, CLOCK, CLPP, CLPX, CLVS2, CLXN, CLYBL, CMAHP, CMPK1, CMPK2, CMTM2, CMTM3, CMYA5, CNIH1, CNIH4, CNOT11, CNOT6, CNOT9, CNP, CNRIP1, CNTLN, CNTN1, COA1,
COA4, COG7, COIL, COL19A1, COL21A1, COL25A1, COL4A3, COL4A4, COL4A5, COL4A6, COL5A2, COL6A4P1, COL8A1, COMMD2, COP1, COPB1, COPG2, COPS2, COPS5, COPS7A, CORO2A, COX17, COX5B, COX7A2, COX7A2L,
CPA5, CPAP, CPLANE1, CPNE8, CPSF4, CPSF6, CPT1B, CR1L, CRACR2A, CRELD1, CRISPLD1, CRPPA, CRYBG1, CSF2RB, CSF3R, CSRNP2, CSTB, CSTF1, CSTF2, CSTPP1, CTBS, CTC1, CTDSP1, CTH, CTNNAL1,
CTR9, CTSC, CTXN1, CUL3, CWF19L2, CX3CR1, CXCL3, CXCL5, CYB5D1, CYB5R5, CYFIP1, CYP1B1, CYP2J2, CYP2U1, CYP4F11, CYP4F24P, CYP7B1, CYRIB, CYS1, CYSTM1, DAW1, DBIL5P, DBN1, DBNDD1, DCAF13,
DCAF15, DCAF4, DCAF5, DCBLD1, DCDC1, DCHS2, DCP2, DCTD, DCTN6, DCUN1D3, DDHD1, DDX11, DDX11L2, DDX12P, DDX19A, DDX21, DDX28, DDX54, DDX56, DDX6, DDX60, DDX60L, DEGS1, DEMA1, DENND1C,
DENND2C, DENND4A, DENND6B, DEPDC1, DERA, DFFB, DGCR6L, DGKD, DGKH, DHDDS, DHDH, DHFR, DHRS4, DHRS4L1, DHRS7, DHX29, DHX38, DHX57, DIP2A, DIRAS1, DIS3L2, DKFZP434A062, DKK2, DLEU7, DLG2,
DLGAP5, DLX5, DMAC2L, DNA2, DNAAF11, DNAAF3, DNAAF8, DNAAF9, DNAH11, DNAH12, DNAH6, DNAH9, DNAI2, DNAJA2, DNAJB4, DNAJC1, DNAJC10, DNAJC15, DNAJC24, DNAJC25, DNAJC25-GNG10, DNAJC28, DNAJC3, DNAL1, DNER,
DNTTIP1, DOCK11, DOCK3, DOCK8, DOK4, DOK7, DPH5, DPH6, DPM1, DPP6, DPY19L2P2, DPY19L4, DPY30, DRAM2, DRD1, DROSHA, DSCAM, DSCR9, DST, DTNBP1, DUS2, DUSP19, DUSP4, DUT, DYNC1LI1,
DYNC2I2, DYNLL1, DYNLT2B, DYNLT3, DYNLT5, DZIP3, E2F2, E2F5, EBAG9, EBF2, ECD, ECM2, ECRG4, EDA2R, EDC3, EDNRA, EEF1AKMT2, EEF1DP3, EEF1E1, EEF1E1-BLOC1S5, EFCAB7, EFR3A, EFS, EGFEM1P, EHHADH,
EI24, EIF1AX, EIF2AK2, EIF2B3, EIF2S3, EIF3D, EIF4E3, ELAPOR1, ELP4, EMBP1, EMC3, EMC4, EML5, EMSY, EN2, ENOPH1, ENPP1, ENPP4, ENTPD3, ENTREP2, EP400, EPC1, EPHA3, EPHA4, EPHA6,
EPHB2, EPHX2, EPM2A, EPM2AIP1, EPOP, EPRS1, EPSTI1, ERBIN, ERC2, ERCC6L, ERCC6L2, ERCC6L2-AS1, ERCC8, ERH, ERI1, ERICH5, ERO1B, ERP44, ERV3-1, ERVK13-1, ERVMER34-1, ESCO1, ESPL1, ESR2, ETAA1,
ETFA, ETFB, ETFDH, ETV5, EVA1C, EXD2, EXD3, EXO1, EXO5, EXOC1, EXOC5, EXOC6B, EXOC8, EXOSC10, EXOSC5, EXOSC6, EXPH5, EYA3, EZH2, F2R, F2RL1, FAAP24, FABP3, FAF1, FAM120A,
FAM120A2P, FAM135B, FAM149B1, FAM151B, FAM156A, FAM161A, FAM162A, FAM168B, FAM177B, FAM180B, FAM184B, FAM185A, FAM201A, FAM20A, FAM220A, FAM222B, FAM234A, FAM241A, FAM24B, FAM24B-CUZD1, FAM3C, FAM43A, FAM53A, FAM66B, FAM66C,
FAM78B, FAM86C1P, FAM86C2P, FAM86EP, FAN1, FANCA, FANCC, FANCE, FANCF, FANCI, FANCL, FARSB, FAS, FAT1, FAXC, FBXL12, FBXL20, FBXL6, FBXO17, FBXO21, FBXO22, FBXO24, FBXO25, FBXO3, FBXO8,
FBXW5, FBXW7, FCSK, FDX2, FERMT2, FGF12, FHIP1A, FIG4, FIGNL1, FIRRM, FKBP15, FKBP3, FKBP8, FKTN, FLAD1, FLJ41941, FLJ43879, FLVCR1, FLVCR1-DT, FLVCR2, FN1, FRA10AC1, FRAT1, FREM2, FRG1,
FRG1BP, FRK, FRMD3, FRRS1L, FSAF1, FST, FSTL5, FUCA2, FYTTD1, G0S2, GAB2, GABRB3, GAD1, GALM, GALNT13, GALNT18, GAREM1, GART, GAS2, GAS2L3, GAS5, GBX1, GCC2, GDAP1, GDAP2,
GDF10, GEMIN4, GEMIN6, GET4, GFM1, GFRA1, GGA2, GGH, GGT5, GHR, GIN1, GINS3, GIPC1, GIPC2, GJC3, GKAP1, GLB1L2, GLI3, GLIS3, GLS2, GLT1D1, GLT8D2, GMDS, GMFB, GNA13,
GNA14, GNAL, GNG3, GNL2, GNL3L, GNPAT, GNPNAT1, GNS, GOLGA1, GOLGB1, GOLM2, GOLPH3L, GORAB, GPAM, GPAT4, GPC2, GPCPD1, GPD2, GPR150, GPR161, GPR176, GPR27, GPR75, GPR75-ASB3, GPRC5A,
GPSM1, GPX7, GRAMD1A, GREM1, GRHL3, GRINA, GRIP2, GRTP1, GSTT1, GTF2H2C, GTF2H2C_2, GTF3A, GTF3C2, GTF3C5, GTPBP4, GUCY1A2, GUSBP1, GUSBP5, H1-10, H1-2, H2AC15, H2AC16, H2AC17, H2BC15, H2BC17,
H2BC18, H2BC21, H2BC6, H3C7, H4C1, H4C11, HACD1, HACE1, HAGH, HAP1, HAS2, HAT1, HAUS5, HAUS6, HCAR1, HCG25, HDAC1, HDAC8, HDGFL3, HDHD2, HDHD3, HDX, HEATR1, HECTD1, HECTD2,
HECW2, HELB, HELLS, HELZ, HEMK2, HERC5, HERC6, HES5, HFM1, HGF, HIBADH, HIBCH, HLCS, HLX, HMCN1, HMG20B, HMGCL, HMGCLL1, HMSD, HNMT, HNRNPA1L2, HNRNPDL, HOATZ, HOMER3, HPGD,
HPRT1, HRH2, HS2ST1, HS3ST4, HS6ST3, HSD17B11, HSD17B7, HSD17B7P2, HSD3B7, HSD52, HSDL2, HSPA13, HSPA14, HSPA4, HSPA4L, HSPA6, HSPBAP1, HSPH1, HTATSF1, HTR1B, HTR7, HTT, HTT-AS, HUNK, HYDIN,
HYKK, ICA1, ICA1L, ICMT, ID2, IDI2-AS1, IFI44L, IFIH1, IFIT1, IFT172, IFT70B, IFT74, IFT80, IFT88, IGBP1, IGF1, IGHMBP2, IL10RB, IL13, IL13RA1, IL15, IL27RA, IL36R, IMMP1L, IMPA2,
ING2, ING3, INMT, INMT-MINDY4, INO80D, INPP1, INPP5F, INPP5J, INTS4, INTS8, INVS, IP6K1, IPO9, IQCH, IQGAP2, IQUB, IRAK1BP1, IRAK4, IRF2BP1, ITGA3, ITGAX, ITGB1BP1, ITGB3, ITGB3BP, ITIH5,
ITPKA, ITSN1, IZUMO1, JAK1, JAM2, JCAD, JMJD1C, JPT1, KALRN, KANK1, KARS1, KATNBL1, KBTBD7, KBTBD8, KCMF1, KCNB1, KCNC3, KCND1, KCNE3, KCNG3, KCNG4, KCNH8, KCNJ13, KCNJ3, KCNJ8,
KCNK13, KCNK7, KCNT2, KCTD17, KCTD20, KDM1A, KGD4, KHDC1, KHDRBS2, KIAA1143, KIAA1328, KIF15, KIF26A, KIF26B, KIF27, KIF2C, KIF4A, KIF5B, KIF9, KIFAP3, KIZ, KLHDC4, KLHL13, KLHL18, KLHL26,
KLHL27, KLHL28, KLHL42, KLHL7, KLHL8, KMO, KMT2C, KMT2E, KPNA2, KPNA6, KRABD4, KRABD5, KREMEN1, KRT10-AS1, KRT83, KSR2, KY, L2HGDH, L3MBTL1, LAMTOR3, LANCL2, LARS1, LARS2, LAS1L, LCLAT1,
LCN15, LDAF1, LDB2, LEO1, LGALS8-AS1, LGALSL, LGI2, LGR5, LHFPL3, LIAS, LIMA1, LIMK1, LIN37, LIN7A, LINC00240, LINC00265, LINC00320, LINC00327, LINC00339, LINC00471, LINC00486, LINC00526, LINC00612, LINC00652, LINC01558,
LINC01621, LINC01816, LINC02817, LINGO3, LIPT1, LLPH, LMAN1, LMBR1, LNPK, LOC100128531, LOC100129361, LOC100129620, LOC100130451, LOC100130950, LOC100130987, LOC100133091, LOC100134868, LOC100268168, LOC100270746, LOC100270804, LOC100271832, LOC100287015, LOC100288069, LOC100288974, LOC100289561,
LOC100499484, LOC100505549, LOC100505715, LOC100507156, LOC100507250, LOC100507564, LOC100630923, LOC151484, LOC220729, LOC257396, LOC284080, LOC284798, LOC285074, LOC286190, LOC339529, LOC339803, LOC339807, LOC344967, LOC389705, LOC399815, LOC440461, LOC441242, LOC441666, LOC554223, LOC643923,
LOC644554, LOC645434, LOC645513, LOC646626, LOC646762, LOC728752, LOC728819, LOC729506, LOC730102, LONRF2, LOX, LPIN3, LRAT, LRBA, LRCH1, LRCH4, LRFN3, LRGUK, LRIF1, LRP11, LRP12, LRP3, LRRC1, LRRC28, LRRC58,
LRRC71, LRRIQ1, LRRK2, LSG1, LSM5, LSR, LTBP1, LUZP2, LY96, LYN, LYRM1, LYRM9, LYSMD3, MAB21L4, MACROD1, MACROD2, MAD2L1, MAD2L2, MAGED1, MAGEH1, MAGEL2, MAGI2, MAGI3, MAGOH, MAK16,
MAMLD1, MAN1A2, MAN2A2, MAN2B2, MANBA, MANEA, MAOB, MAP2K4, MAPK3, MAPKAPK5-AS1, MARCHF1, MARCKS, MARVELD2, MAST2, MBD5, MBLAC2, MCC, MCM5, MCM6, MCM8, MCMDC2, MCPH1, MCRIP1, MCUB, MDFI,
MDGA2, MDM2, MED18, MED30, MED6, MED7, MEG3, MELTF, MEOX2, METAP2, METTL14, METTL16, METTL18, METTL25, METTL27, METTL2B, MFF, MGARP, MGC2889, MGC72080, MGMT, MGP, MIB1, MICU3, MID2,
MINDY4, MIPEP, MIR1226, MIR1248, MIR125B2, MIR1284, MIR142, MIR1470, MIR150, MIR212, MIR26A1, MIR30C1, MIR3184, MIR34A, MIR3609, MIR3691, MIR423, MIR4257, MIR4281, MIR4420, MIR4426, MIR4434, MIR4442, MIR4521, MIR4523,
MIR4646, MIR4651, MIR4721, MIR4741, MIR4779, MIR4784, MIR4787, MIR4792, MIR601, MIR7-3, MIR933, MKRN2, MKRN3, MKS1, MLC1, MLF1, MLH1, MLLT11, MMACHC, MMS22L, MOCOS, MOCS2, MOCS3, MORN2, MOSPD1,
MOXD1, MPPE1, MPZL3, MRC2, MROH8, MRPL12, MRPL19, MRPL21, MRPL22, MRPL23, MRPL32, MRPL37, MRPL45, MRPL45P2, MRPL47, MRPL54, MRPS35, MSANTD2, MSH2, MSRA, MSRB3, MSTN, MSX2, MT1G, MT1X,
MTA2, MTA3, MTF2, MTFMT, MTHFD1L, MTIF2, MTMR8, MTRES1, MTREX, MTRF1, MTRF1L, MTRFR, MTTP, MTX2, MVB12A, MXRA7, MYCBP, MYCBP2, MYCNOS, MYL6, MYLK4, MYO15A, MYO3B, MYO7A, MYOF,
N4BP2, NAA30, NAA38, NAA60, NAAA, NAALAD2, NABP2, NADK2, NAGK, NAIF1, NALF1, NANP, NAP1L3, NAPB, NAXD, NBAS, NBR2, NCKAP5, NCLN, NCOA3, NCOA7, NCOR1, NDRG4, NDUFA12, NDUFA3,
NDUFA5, NDUFAB1, NDUFAF1, NDUFAF2, NDUFB11, NDUFS4, NDUFV3, NECTIN3, NEIL2, NEIL3, NEK1, NEK10, NELFA, NETO1, NEU1, NEU3, NFE2L2, NFXL1, NHEJ1, NHLRC1, NIBAN1, NICOL1, NIFK, NINL, NIPA1,
NIPA2, NIPAL1, NIPAL2, NIPSNAP1, NIPSNAP2, NIPSNAP3B, NIT2, NKAIN3, NKAP, NKAPL, NKIRAS1, NKX6-1, NLRX1, NME2, NMT2, NOC2L, NOL8, NOL9, NOM1, NOPCHAP1, NOS3, NPFFR1, NPM2, NPY1R, NPY2R,
NPY5R, NR2C1, NR2F6, NR4A3, NRAS, NRBP2, NRDE2, NRGN, NRIP3, NRP2, NSD1, NSD2, NSDHL, NSMCE1, NSMCE4A, NSRP1, NT5C3A, NT5M, NTN1, NUDC, NUDT12, NUDT15, NUDT16L2P, NUDT9, NUP107,
NUP133, NUP35, NUS1, NUSAP1, NXPH3, OBSL1, OCIAD1, ODAD2, OFD1, OIP5, OIP5-AS1, OLA1, ONECUT1, OPLAH, OPN3, OPRL1, OR2S2, ORC1, ORC4, ORMDL1, OSBPL1A, OSTC, OSTM1, OTX1, OTX2,
OXCT1, OXGR1, OXSR1, OXTR, PAAF1, PABPC5, PACC1, PACRG, PAICS, PAK1IP1, PAK5, PAK6-AS1, PALM2AKAP2, PANK1, PANK3, PAPLN, PAQR5, PARM1, PARP14, PASK, PAXBP1, PBK, PBLD, PBXIP1, PCBD2,
PCCA, PCDHB4, PCDHB5, PCGF2, PCLO, PCSK5, PCYOX1L, PDCD2, PDCD4, PDCD6, PDCD6IP, PDE10A, PDE1B, PDE4A, PDHA1, PDP1, PDSS2, PDXDC1, PDXDC2P-NPIPB14P, PDZD11, PEAK1, PEAK3, PEBP1, PELI2, PER3,
PEX11A, PEX7, PGAM1, PGBD3, PGCKA1, PGGHG, PGM2, PGM2L1, PGRMC2, PHF11, PHF14, PHF20, PHF24, PHF6, PHKA1, PHLDA1, PHOSPHO2, PHOSPHO2-KLHL23, PHTF1, PIGK, PIGP, PIGW, PIK3AP1, PIK3R3, PILRB,
PJA2, PKNOX1, PLA2G4A, PLAAT2, PLAC9, PLAG1, PLAT, PLBD1, PLCB4, PLCL1, PLCXD1, PLEK, PLEKHA7, PLK4, PLPPR4, PLPPR5, PLXNC1, PMAIP1, PMEPA1, PMP2, PMPCB, PMS1, PMS2P1, PMS2P5, POC1A,
POC5, POGLUT3, POGZ, POLA1, POLA2, POLD3, POLD4, POLR1G, POLR2J3, POLR2J4, POLR3G, POM121, POM121C, POMGNT2, POMP, POMZP3, PON2, POP4, POP7, POR, POU2F2, POU3F1, PPARA, PPARG, PPARGC1B,
PPAT, PPIC, PPIEL, PPIL3, PPL, PPM1D, PPM1E, PPM1L, PPM1M, PPME1, PPP1R2, PPP1R36, PPP1R7, PPP1R8, PPP2R3C, PPP2R5C, PPP2R5D, PPP3CA, PPP4R1, PPP4R4, PRC1, PRIM1, PRKAA1, PRKCG, PRMT5,
PRMT9, PROCA1, PROM1, PRORSD1P, PRPF3, PRPF38A, PRPS2, PRRG1, PRRG4, PRSS27, PRTG, PSEN1, PSIP1, PSMA2, PSMA7, PSMB8, PSMC2, PSMC4, PSMD9, PSMG1, PTBP3, PTENP1, PTER, PTGER2, PTPDC1,
PTPMT1, PTPN2, PTPN5, PTPN7, PTRHD1, PURG, PUS7L, PVR, PXT1, QNG1, QRSL1, QTMAN, R3HCC1L, RAB10, RAB23, RAB30, RAB3C, RAB3GAP1, RAB3GAP2, RAB40C, RAB5A, RABEPK, RABL2A, RAD17, RAD21-AS1,
RAD54B, RAD54L, RAET1K, RAI1, RALGAPA2, RAN, RANBP10, RAP1GDS1, RAP2C, RAPGEF1, RAPGEFL1, RBAK, RBAK-RBAKDN, RBBP8, RBFA, RBIS, RBKS, RBM10, RBM12B-AS1, RBM22, RBM24, RBM25, RBM26, RBM43, RBM45,
RBM7, RBMS1, RBP7, RBPMS, RBX1, RCC1L, RCN1, RCOR3, RCSD1, REEP6, RELB, RERG, REV3L, REXO2, RFC3, RFC5, RFK, RFX8, RGS2, RGS22, RGS7BP, RGS9BP, RHBDD2, RHCG, RHOBTB1,
RHOBTB3, RHOC, RHOV, RIBC1, RIC3, RIMKLA, RIMS2, RIMS4, RINL, RIOK1, RIOX1, RIPPLY2, RITA1, RMC1, RMND5A, RMST, RNASE1, RNASEH1, RNF13, RNF135, RNF139, RNF152, RNF175, RNF180, RNF216,
RNF217-AS1, RNF24, RNF32, RNF32-DT, RNF34, RNF43, RNLS, ROCK2, RP2, RPF2, RPIA, RPL15, RPL23AP53, RPL23AP7, RPL36A, RPL36A-HNRNPH2, RPL39L, RPL4, RPN2, RPP25, RPP40, RPRD1A, RPS29, RPS6KA3, RPS6KB1,
RPS7, RRAGD, RRM2, RRN3, RRP15, RSL1D1, RSPH4A, RSRC1, RTKN2, RTN4, RTN4IP1, RTN4RL2, RUBCN, RUBCNL, RUNDC3B, RUSC2, RWDD4, S100A5, SAMD5, SAMD9, SAMM50, SANBR, SAP130, SARS1, SART1,
SASS6, SAV1, SAYSD1, SBDS, SBDSP1, SCAF4, SCAI, SCAND1, SCAND3, SCAP, SCARNA20, SCARNA22, SCFD1, SCFD2, SCG3, SCML1, SCML2, SCN5A, SCO1, SCP2, SDC1, SDF4, SDHAP1, SDHAP2, SEC22C,
SEC24A, SEC61B, SEC61G, SELENOF, SELENOS, SEMA6C, SENP7, SEPTIN10, SEPTIN7P2, SEPTIN7P9, SERHL, SERINC1, SERPINE1, SERPING1, SERTAD3, SETBP1, SETDB1, SETDB2, SEZ6, SF3B5, SFSWAP, SFXN2, SFXN4, SGO1, SGPP1,
SH2D4A, SH2D5, SH3RF3, SHANK3, SHC2, SHISA2, SHISA5, SHISA7, SHKBP1, SIX1, SKA1, SKA3, SKAP2, SKIC8, SKIDA1, SLC10A7, SLC12A2, SLC12A3, SLC12A8, SLC16A10, SLC22A3, SLC25A16, SLC25A20, SLC25A21, SLC25A24,
SLC25A29, SLC25A34, SLC25A43, SLC25A45, SLC25A5, SLC25A53, SLC26A5, SLC2A13, SLC30A5, SLC30A6, SLC30A9, SLC31A1, SLC35A1, SLC35A3, SLC35D4, SLC35E2B, SLC35F1, SLC35F2, SLC35G2, SLC36A4, SLC37A2, SLC37A3, SLC38A1, SLC38A8, SLC38A9,
SLC39A8, SLC39A9, SLC40A1, SLC43A3, SLC44A3, SLC52A2, SLC60A1, SLC60A2, SLC68A1, SLC6A11, SLC71A3P, SLC7A2, SLC7A8, SLC8A2, SLC9A5, SLC9A7, SLC9B2, SLCO4C1, SLCO5A1, SLEAR, SLF2, SLFN11, SLFN12, SLFN5, SLITRK5,
SLX4, SMAGP, SMARCA4, SMARCAL1, SMC4, SMC5, SMCHD1, SMCO4, SMDT1, SMG1, SMIM10, SMIM10L2A, SMIM10L2B, SMIM26, SMIM8, SMOC1, SMUG1, SMYD2, SNCAIP, SNHG28, SNORA14B, SNORA17B, SNORA26, SNORA41, SNORA44,
SNORA52, SNORA59A, SNORA59B, SNORA62, SNORA63, SNORA7B, SNORA81, SNORD101, SNORD30, SNORD31, SNORD45A, SNORD46, SNORD50A, SNORD50B, SNORD51, SNORD58C, SNORD59A, SNORD61, SNORD83A, SNORD86, SNRNP48, SNRPC, SNRPD3, SNRPE, SNRPF,
SNTG1, SNU13, SNW1, SNX13, SNX24, SNX4, SNX7, SOBP, SON, SORCS2, SOS2, SOWAHB, SOWAHC, SOWAHD, SOX2, SOX5, SOX9, SP140L, SPAG16, SPAG5, SPAG5-AS1, SPATA4, SPATS2L, SPC25, SPEN-AS1,
SPG7, SPICE1, SPIDR, SPIN2B, SPIRE1, SPMIP8, SPOP, SPRED2, SPRTN, SPRY2, SPTAN1, SPTSSB, SRBD1, SRP54, SRRM1, SRRM3, SRSF12, SRXN1, SS18L1, SSH3, ST13, ST20, ST20-MTHFS, ST6GALNAC2, STAG3L2,
STARD5, STAU2, STEAP1, STH, STIL, STK11IP, STK3, STK32A, STK32B, STK38, STOM, STOML2, STOX1, STPG2, STRADA, STRADB, STRN3, STT3B, STUM, STX8, STYX, SUCLA2, SUCO, SUGP1, SUGT1P1,
SUGT1P3, SULF2, SULT1A1, SULT1C4, SUMF1, SUMO2, SUPT3H, SURF1, SURF2, SUSD1, SUSD4, SUZ12, SVEP1, SVIP, SWAP70, SWT1, SYCE3, SYDE2, SYMPK, SYNRG, SYT14, TAAR6, TAC4, TACC3, TACO1,
TACR1, TAF1A, TAF1D, TAF4B, TAF5L, TAF9B, TAOK1, TARDBP, TASOR, TASP1, TBC1D1, TBC1D19, TBC1D25, TBC1D30, TBC1D31, TBC1D5, TBC1D8, TBC1D9B, TBCA, TBCC, TBCE, TBCK, TBK1, TBL1XR1, TBPL1,
TBR1, TBXA2R, TCEAL3, TCEAL7, TCEAL9, TCP1, TCP11L1, TDRP, TEAD3, TEC, TEKT3, TEN1, TEN1-CDK3, TENT2, TENT5A, TERF1, TERF2IP, TESK2, TEX30, TEX9, TFAP4, TFB1M, TGFB1, TGIF2-RAB5IF, THAP2,
THBD, THNSL2, THOC1, TICAM1, TICAM2, TICRR, TIFA, TIGD7, TIMM10, TIMM17A, TIPIN, TLCD3A, TLCD4-RWDD3, TLK2, TLN2, TLR1, TLR2, TLR3, TLR5, TM2D1, TM7SF2, TMA16, TMBIM4, TMC2, TMC7,
TMC8, TMCO4, TMED5, TMEM129, TMEM14B, TMEM160, TMEM183A, TMEM183BP, TMEM184C, TMEM222, TMEM232, TMEM237, TMEM238, TMEM242, TMEM26, TMEM263, TMEM272, TMEM273, TMEM31, TMEM37, TMEM39A, TMEM44, TMEM45A, TMEM65, TMEM67,
TMEM91, TMLHE, TMPO, TMPPE, TMPRSS5, TMTC2, TMX3, TMX4, TNFRSF10A, TNFRSF10A-DT, TNFRSF11B, TNFRSF9, TNKS2, TNPO1, TNPO3, TNRC6A, TOB2P1, TOGARAM1, TOMM5, TOP1, TOP2B, TOPORS, TOR1A, TP53, TPD52L1,
TPGS2, TPI1P2, TPPP, TPRKB, TRABD2A, TRAF3IP2-AS1, TRAF6, TRAK2, TRAM1, TRAM1L1, TRAPPC11, TRAPPC2, TRAPPC8, TRHDE, TRIB1, TRIM21, TRIM23, TRIM24, TRIM36, TRIM38, TRIM44, TRIM56, TRIM61, TRIP12, TRIQK,
TRIR, TRMO, TRMT10A, TRMT10C, TRMT13, TRMT2B, TRMT6, TRNT1, TRPC3, TRPC4, TRPC5, TRPM7, TSGA10, TSHR, TSN, TSNARE1, TSPAN12, TSPAN19, TSPAN2, TSPYL4, TSR2, TTC14, TTC21B, TTC23L, TTC27,
TTC28, TTC3, TTC39B, TTLL1, TTLL13, TUBA1B, TUBD1, TUG1, TULP2, TVP23B, TVP23C, TVP23C-CDRT4, TXLNG, TXN, TXNDC16, TXNRD1, TYK2, TYMSOS, TYW2, UAP1L1, UBA6, UBAP1, UBE2D1, UBE2D3, UBE2Q2,
UBE2V2, UBE2W, UBLCP1, UBQLN1, UBQLN4, UBR1, UCHL3, UCHL5, UCK1, UCN, UFM1, UGGT2, ULBP1, ULBP2, ULK4, UNC119, UNQ6494, UPF2, UPF3B, UPK2, UQCC1, UQCRFS1, UQCRQ, URB2, UROS,
USE1, USHBP1, USO1, USP12, USP34, USP43, USP48, UTP14A, UTP15, UTP25, UTS2B, UVSSA, VAMP4, VAMP7, VBP1, VCF2, VCL, VEGFC, VKORC1L1, VMA21, VPS26A, VPS28, VPS33B, VPS37D, VPS41,
VPS45, VPS50, VRK2, VRK3, VSNL1, VTRNA1-1, WARS2, WASF2, WASH2P, WASHC2A, WASHC2C, WASHC4, WASL, WBP11, WDR3, WDR45B, WDR54, WDR75, WDR83, WDR93, WDSUB1, WFDC2, WHAMM, WHAMMP3, WIPF2,
WIZ, WNK1, WNK3, WNT10B, XIAP, XK, XPNPEP1, XPNPEP3, XPO1, XPO4, XRCC2, XRN2, XYLB, YAP1, YBX2, YEATS2, YIPF4, YIPF6, YJU2, YPEL1, YTHDC2, ZBBX, ZBTB20, ZBTB35, ZBTB37,
ZBTB8B, ZC2HC1A, ZC3H3, ZC3HC1, ZCCHC10, ZCCHC8, ZDHHC23, ZDHHC8BP, ZEB1, ZEB1-AS1, ZFAND2A, ZFAND4, ZFAND6, ZFAS1, ZFC3H1, ZFP28, ZFP3, ZFP37, ZFP64, ZFP69, ZFP82, ZFYVE9, ZHX1, ZIK1, ZKSCAN2,
ZMAT4, ZMYM5, ZNF10, ZNF100, ZNF107, ZNF112, ZNF132, ZNF14, ZNF140, ZNF148, ZNF155, ZNF169, ZNF18, ZNF181, ZNF204P, ZNF212, ZNF215, ZNF221, ZNF223, ZNF226, ZNF229, ZNF230, ZNF232, ZNF235, ZNF236,
ZNF25, ZNF257, ZNF26, ZNF260, ZNF267, ZNF273, ZNF274, ZNF28, ZNF284, ZNF285, ZNF286A, ZNF286B, ZNF287, ZNF300, ZNF300P1, ZNF317, ZNF32, ZNF321P, ZNF331, ZNF334, ZNF33A, ZNF341, ZNF35, ZNF350, ZNF354C,
ZNF366, ZNF367, ZNF382, ZNF391, ZNF397, ZNF41, ZNF410, ZNF420, ZNF43, ZNF432, ZNF433, ZNF436, ZNF442, ZNF443, ZNF445, ZNF45, ZNF454, ZNF461, ZNF468, ZNF470, ZNF471, ZNF473, ZNF480, ZNF486, ZNF487,
ZNF506, ZNF518B, ZNF525, ZNF526, ZNF527, ZNF529, ZNF530, ZNF543, ZNF544, ZNF557, ZNF559-ZNF177, ZNF562, ZNF565, ZNF566, ZNF568, ZNF571, ZNF573, ZNF576, ZNF577, ZNF579, ZNF584, ZNF585A, ZNF585B, ZNF594, ZNF600,
ZNF611, ZNF613, ZNF614, ZNF616, ZNF620, ZNF624, ZNF630, ZNF652, ZNF658, ZNF660, ZNF662, ZNF670, ZNF670-ZNF695, ZNF674, ZNF675, ZNF677, ZNF697, ZNF701, ZNF710, ZNF713, ZNF714, ZNF724, ZNF726, ZNF727, ZNF737,
ZNF738, ZNF746, ZNF749, ZNF75A, ZNF763, ZNF765, ZNF766, ZNF767P, ZNF774, ZNF775, ZNF778, ZNF780B, ZNF781, ZNF784, ZNF786, ZNF788P, ZNF79, ZNF804A, ZNF808, ZNF81, ZNF815P, ZNF816, ZNF816-ZNF321P, ZNF823, ZNF829,
ZNF83, ZNF833P, ZNF84, ZNF844, ZNF845, ZNF846, ZNF85, ZNF875, ZNF878, ZNF880, ZNF883, ZNFX1, ZNG1C, ZNG1E, ZNHIT6, ZRSR2, ZSCAN16, ZSCAN31, ZSWIM1, ZSWIM2, ZSWIM6, ZWINT
